Organism: Homo sapiens
Source: miEAA, miRWalk GO mature

microRNAs (23):
hsa-let-7b-5p hsa-let-7c-5p hsa-miR-130a-3p hsa-miR-130b-3p hsa-miR-148a-3p hsa-miR-17-5p hsa-miR-186-5p hsa-miR-193b-3p hsa-miR-197-3p hsa-miR-199b-5p hsa-miR-19b-3p hsa-miR-200a-3p hsa-miR-222-3p hsa-miR-23a-3p hsa-miR-25-3p hsa-miR-26b-5p hsa-miR-296-3p hsa-miR-335-5p hsa-miR-346 hsa-miR-375-3p hsa-miR-524-5p hsa-miR-630 hsa-miR-92a-3p

microRNA set: GO0003143 embryonic heart tube morphogenesis
